Organism: Homo sapiens
Source: miEAA, NPInter precursor

microRNAs (2):
hsa-mir-107 hsa-mir-451a

microRNA set: TACO1
